MAP9 (Homo sapiens): relations recorded in MSigDB transcription factor motif sets

MAP9 has its expression controlled by ATF3; ETS1; ETS2; FOXO4; GABPA; GABPB2; MAZ; MIF; MYB; RFX1; SPI1.